GO0045445 myoblast differentiation
Rattus norvegicus, miEAA, miRWalk GO mature

microRNAs (3):
- rno-miR-320-3p
- rno-miR-206-3p
- rno-miR-1-3p
